Organism: Homo sapiens
Source: miEAA, miRTarBase mature

microRNAs (3):
- hsa-miR-17-5p
- hsa-miR-20a-5p
- hsa-miR-93-5p

microRNA set: DAPK3
